Organism: Candida tropicalis MYA-3404
Source: Gene Ontology annotations
Aspect: molecular function
Evidence codes: IEA electronic annotation

Genes annotated directly (1):
- FAS1 (tetrafunctional fatty acid synthase subunit): enables, IEA

GO term: enoyl-[acyl-carrier-protein] reductase (NADH) activity
Catalysis of the reaction: a 2,3-saturated acyl-[ACP] + NAD+ = a (2E)-enoyl-[ACP] + H+ + NADH.
Identifier: GO:0004318
Parent terms: is a enoyl-[acyl-carrier-protein] reductase [NAD(P)H] activity
